microRNA set: regulation of COPII vesicle coating (GO:0003400)
Species: Homo sapiens
Database: miEAA, GO Annotations indirect mature

microRNAs (225):
hsa-miR-1273h-5p, hsa-miR-129-5p, hsa-miR-26a-1-3p, hsa-miR-4684-5p, hsa-miR-208a-5p, hsa-miR-373-3p, hsa-miR-6499-3p, hsa-miR-6895-3p, hsa-miR-221-5p, hsa-miR-4315, hsa-miR-6879-3p, hsa-miR-4476, hsa-miR-302c-5p, hsa-miR-520b-3p, hsa-miR-6829-3p, hsa-miR-520e-3p, hsa-miR-5699-3p, hsa-miR-302e, hsa-miR-6727-3p, hsa-let-7e-5p, hsa-miR-6882-5p, hsa-miR-5694, hsa-miR-515-3p, hsa-miR-3529-3p, hsa-let-7c-5p,
hsa-miR-3679-3p, hsa-miR-4458, hsa-miR-1207-5p, hsa-miR-6783-3p, hsa-let-7a-5p, hsa-miR-548k, hsa-miR-504-3p, hsa-miR-222-5p, hsa-miR-3614-5p, hsa-miR-154-5p, hsa-miR-665, hsa-miR-21-5p, hsa-miR-4763-3p, hsa-miR-7150, hsa-miR-513b-5p, hsa-miR-4478, hsa-miR-4722-3p, hsa-miR-6778-3p, hsa-miR-30c-2-3p, hsa-miR-6799-5p, hsa-miR-548au-3p, hsa-miR-149-5p, hsa-miR-6755-5p, hsa-miR-6785-5p, hsa-miR-3927-5p,
hsa-miR-18b-5p, hsa-miR-485-5p, hsa-miR-641, hsa-miR-3689b-3p, hsa-miR-4634, hsa-miR-939-3p, hsa-miR-1272, hsa-miR-3132, hsa-let-7d-5p, hsa-miR-6888-5p, hsa-miR-3606-3p, hsa-miR-615-3p, hsa-miR-660-3p, hsa-miR-6868-5p, hsa-miR-4773, hsa-miR-378a-5p, hsa-miR-7853-5p, hsa-miR-302a-3p, hsa-let-7f-5p, hsa-let-7i-5p, hsa-miR-6758-5p, hsa-miR-548j-3p, hsa-miR-6134, hsa-miR-548l, hsa-miR-125b-2-3p,
hsa-miR-3199, hsa-miR-15a-5p, hsa-miR-335-3p, hsa-miR-302c-3p, hsa-miR-6876-5p, hsa-miR-371b-3p, hsa-miR-513c-3p, hsa-miR-539-5p, hsa-miR-4795-3p, hsa-miR-34c-5p, hsa-miR-4279, hsa-miR-8073, hsa-miR-5196-3p, hsa-miR-6732-3p, hsa-miR-520a-3p, hsa-miR-4286, hsa-miR-4282, hsa-miR-6742-3p, hsa-miR-125a-3p, hsa-miR-5698, hsa-miR-449a, hsa-miR-455-3p, hsa-miR-372-3p, hsa-miR-4500, hsa-miR-23a-5p,
hsa-miR-6500-3p, hsa-miR-4473, hsa-let-7g-5p, hsa-miR-548ah-3p, hsa-miR-520d-3p, hsa-miR-520f-3p, hsa-miR-4736, hsa-miR-3929, hsa-miR-302b-3p, hsa-miR-3977, hsa-miR-3665, hsa-miR-365a-5p, hsa-miR-556-5p, hsa-miR-4425, hsa-miR-525-5p, hsa-miR-607, hsa-miR-7847-3p, hsa-miR-3180-5p, hsa-miR-4637, hsa-miR-30b-3p, hsa-miR-1277-5p, hsa-miR-202-3p, hsa-miR-8054, hsa-miR-2053, hsa-miR-6779-5p,
hsa-miR-619-3p, hsa-miR-149-3p, hsa-miR-8052, hsa-miR-452-3p, hsa-miR-33b-3p, hsa-miR-4430, hsa-miR-34b-3p, hsa-miR-6871-5p, hsa-miR-6788-5p, hsa-miR-570-3p, hsa-miR-3689a-3p, hsa-miR-26a-2-3p, hsa-miR-3160-5p, hsa-miR-2355-5p, hsa-miR-8055, hsa-miR-7106-5p, hsa-miR-593-3p, hsa-miR-7161-5p, hsa-miR-18a-5p, hsa-miR-208b-5p, hsa-miR-98-5p, hsa-miR-4803, hsa-miR-7844-5p, hsa-miR-548n, hsa-miR-610,
hsa-miR-150-5p, hsa-miR-500b-3p, hsa-miR-30c-1-3p, hsa-miR-7152-5p, hsa-miR-6883-5p, hsa-miR-6516-3p, hsa-miR-3135b, hsa-miR-6780a-5p, hsa-miR-5693, hsa-miR-520c-3p, hsa-miR-302d-3p, hsa-miR-7851-3p, hsa-miR-302d-5p, hsa-miR-1200, hsa-miR-197-5p, hsa-miR-4650-3p, hsa-miR-122-5p, hsa-miR-6884-5p, hsa-miR-1976, hsa-miR-124-3p, hsa-miR-4421, hsa-miR-548x-3p, hsa-miR-302b-5p, hsa-miR-3689c, hsa-miR-3074-5p,
hsa-miR-513a-3p, hsa-miR-519e-3p, hsa-miR-423-5p, hsa-miR-3121-3p, hsa-miR-6749-3p, hsa-miR-4728-5p, hsa-miR-449b-5p, hsa-miR-548aq-3p, hsa-miR-1278, hsa-miR-6880-5p, hsa-miR-1343-3p, hsa-miR-7160-5p, hsa-miR-4671-3p, hsa-miR-548ae-3p, hsa-miR-34a-5p, hsa-miR-196a-5p, hsa-miR-3652, hsa-miR-548am-3p, hsa-miR-548u, hsa-miR-371a-3p, hsa-miR-520a-5p, hsa-miR-6852-5p, hsa-miR-6856-5p, hsa-miR-5003-3p, hsa-miR-6791-3p,
hsa-miR-105-5p, hsa-miR-656-3p, hsa-miR-3671, hsa-miR-3156-5p, hsa-let-7b-5p, hsa-miR-3143, hsa-miR-548ad-3p, hsa-miR-6747-3p, hsa-miR-143-5p, hsa-miR-6851-5p, hsa-miR-4735-3p, hsa-miR-27b-5p, hsa-miR-3976, hsa-miR-3689d, hsa-miR-183-5p, hsa-miR-365b-5p, hsa-miR-1281, hsa-miR-3617-5p, hsa-miR-6818-3p, hsa-miR-7162-3p, hsa-miR-548aj-3p, hsa-miR-382-5p, hsa-miR-548av-5p, hsa-miR-887-5p, hsa-miR-23b-5p
